Phenotype: increased protein level during cellular response to heat
Species: Schizosaccharomyces pombe
Database: PomBase single-locus phenotype annotations
Description: A cell phenotype observed in the vegetative growth phase of the life cycle in which the amount of protein measured in a cell during a cellular response to heat is higher than normal. Total protein or a specific protein may be affected.
Identifier: FYPO:0003152
Synonyms: increased protein level during cellular response to heat during vegetative growth
Parent terms: is a increased protein level during vegetative growth
Child terms with annotated genes: increased cellular protein aggregate level during cellular response to heat (2)

Genes whose perturbation gives this phenotype (5):
- clr4 (histone lysine H3-K9 methyltransferase (Suv39) Clr4): clr4delta (deletion, Western blot assay) PMID:38181050
- ssa2 (heat shock protein Ssa2): ssa2delta (deletion, microscopy) PMID:24146635
- cul4 (CLRC complex subunit, cullin 4): cul4-1 (fusion_or_chimera, Not assayed or wild type, Western blot assay) PMID:38181050
- tor2 (TORC1 serine/threonine protein kinase Tor2): tor2-51 (unknown, Not assayed or wild type, Western blot assay) PMID:27191590
- mas5 (DNAJ domain-containing protein Mas5): mas5delta (deletion, microscopy) PMID:24146635

Further genes annotated to more specific terms (2):
- dcr1 (dicer)
- ump1 (proteasome maturation factor Ump1)
